PRKACG (protein kinase cAMP-activated catalytic subunit gamma)
Homo sapiens, KEA3, mentha library

Content: binding partners from mentha

Interacting proteins (24):
- AKAP1 (A-kinase anchoring protein 1)
- AKAP14 (A-kinase anchoring protein 14)
- AKAP5 (A-kinase anchoring protein 5)
- AKAP7 (A-kinase anchoring protein 7)
- AKAP9 (A-kinase anchoring protein 9)
- CDK17 (cyclin dependent kinase 17)
- CETP (cholesteryl ester transfer protein)
- ENDOG (endonuclease G)
- GPR161 (G protein-coupled receptor 161)
- HMGN1 (high mobility group nucleosome binding domain 1)
- HSPA8 (heat shock protein family A (Hsp70) member 8)
- MLF1 (myeloid leukemia factor 1)
- MRPS15 (mitochondrial ribosomal protein S15)
- PDE4DIP (phosphodiesterase 4D interacting protein)
- PRKACA (protein kinase cAMP-activated catalytic subunit alpha)
- PRKACB (protein kinase cAMP-activated catalytic subunit beta)
- PRKAR1A (protein kinase cAMP-dependent type I regulatory subunit alpha)
- PRKAR2B (protein kinase cAMP-dependent type II regulatory subunit beta)
- RYR2 (ryanodine receptor 2)
- TNP1 (transition protein 1)
- TNP2 (transition protein 2)
- TTC9C (tetratricopeptide repeat domain 9C)
- UBB (ubiquitin B)
- VAPB (VAMP associated protein B and C)
